# proximal renal tubular acidosis-ocular anomaly syndrome

Organism: Xenopus laevis
Source: Alliance of Genome Resources disease annotations
Evidence codes: IEA electronic annotation

A renal tubular acidosis characterized by a decreased renal HCO3- threshold that has material basis in homozygous mutation in the SLC4A4 gene on chromosome 4q13.

Associated genes (2):
- slc4a4.L (solute carrier family 4 member 4 L homeolog): implicated via orthology, IEA based on SLC4A4 (Hsa)
- slc4a4.S (solute carrier family 4 member 4 S homeolog): implicated via orthology, IEA based on SLC4A4 (Hsa)

Identifier: DOID:0061195
Synonyms: autosomal recessive proximal renal tubular acidosis with ocular abnormalities and impaired intellectual development; proximal renal tubular acidosis with ocular abnormalities and impaired intellectual development; proximal renal tubular acidosis with ocular abnormalities and mental retardation; proximal RTA, autosomal recessive; PRTAO; SLC4A4-related condition
Parent terms: is a autosomal recessive disease; is a proximal renal tubular acidosis; is a intellectual disability; is a glaucoma
